Organism: Mus musculus (genes given as human orthologs)
Source: Harmonizome dataset MPO Gene-Phenotype Associations
Set type: phenotype
Association: gene-phenotype associations from phenotyping studies of knockout mice
Measurement: association by various assays depending on phenotype

Genes (12):
- NRIP1 (nuclear receptor interacting protein 1)
- YIPF6 (Yip1 domain family member 6)
- AGR2 (anterior gradient 2, protein disulphide isomerase family member)
- MYC (MYC proto-oncogene, bHLH transcription factor)
- ATG16L1 (autophagy related 16 like 1)
- FOXL1 (forkhead box L1)
- HPRT1 (hypoxanthine phosphoribosyltransferase 1)
- CBFA2T2 (CBFA2/RUNX1 partner transcriptional co-repressor 2)
- SEC23B (SEC23 homolog B, COPII component)
- HTR2A (5-hydroxytryptamine receptor 2A)
- SPDEF (SAM pointed domain containing ETS transcription factor)
- FEN1 (flap structure-specific endonuclease 1)

Set: abnormal paneth cell morphology
any structural anomaly of the large secretory cells containing coarse granules found at the base of the crypts of Lieberkuhn in the small intestine (Mammalian Phenotype Ontology, MP_0004843)
Link: http://www.informatics.jax.org/searches/Phat.cgi?id=MP:0004843
